Disease: leukoencephalopathy with vanishing white matter 5
Species: Homo sapiens
Database: GenCC gene-disease validity submissions
Identifier: MONDO:0957873

Genes (1):
- EIF2B5 (eukaryotic translation initiation factor 2B subunit epsilon): definitive (autosomal recessive, ClinGen) PMID:15136673 PMID:17646634; definitive (autosomal recessive, G2P) PMID:14572143 PMID:15776425; definitive (autosomal recessive, Natera)
